Structure: semicircular duct ampulla
Species: Mus musculus
Database: Alliance of Genome Resources curated wild-type expression
Identifier: EMAPA:32831
Parent terms: part of semicircular duct
Child terms with annotated genes: crista ampullaris (66)
Aspect: anatomical structure

Genes expressed here (15):
- Aqp2 (aquaporin 2): (TS26, immunohistochemistry) PMID:11081612
- Ccnd1 (cyclin D1): (TS27, immunohistochemistry) PMID:19854167
- Cdkn1b (cyclin dependent kinase inhibitor 1B): (TS27, immunohistochemistry) PMID:19854167
- Dct (dopachrome tautomerase): (TS27, RNA in situ) PMID:7619726
- Esrrb (estrogen related receptor, beta): (TS26, RNA in situ) PMID:18179891
- Gab1 (growth factor receptor bound protein 2-associated protein 1): (TS27, knock-in reporter) PMID:29408807
- Kncn (kinocilin): (TS28, immunohistochemistry) PMID:15855039
- Mir376b (microRNA 376b): (TS27, RNA in situ) PMID:23136997
- Nox3 (NADPH oxidase 3): (TS28, RT-PCR) PMID:27792272; (TS27, RT-PCR) PMID:27792272
- Oc90 (otoconin 90): (TS28, RT-PCR) PMID:27792272; (TS28, RT-PCR) PMID:21655225; 2 more
- Otol1 (otolin 1): (TS28, RT-PCR) PMID:27792272; (TS28, RT-PCR) PMID:21655225; 2 more
- Ptgds (prostaglandin D2 synthase (brain)): (TS28, RNA in situ) PMID:25904789
- Ripor2 (RHO family interacting cell polarization regulator 2): (TS27, knock-in reporter) PMID:30280293; (TS26, knock-in reporter) PMID:30280293
- Slc26a4 (solute carrier family 26, member 4): (TS27, immunohistochemistry) PMID:31695761
- Strc (stereocilin): (TS28, immunohistochemistry) PMID:21165971

Further genes annotated to more specific terms (63):
Elmod1, Id1, Mycl, Rab3a, Mir96, Sox10, Msrb3, Nr3c1, Cyp26b1, Ca11, Smpx, Calb2, Lhx3, Ca12, Sulf2, Lrig2, Sorcs2, Tmc1, Ocm, Gnai3, Hspa1a, Mir140, Fzd3, Gpsm2, Slc17a8,
Kcna10, Msi1, Mycn, Tgfb2, Myo7a, Mir182, Sulf1, Prkcz, Atoh1, Rbm24, Fzd6, Fgf10, Mirc35hg, Otog, Sptan1, Ptprq, Srrm4, Kcnq4, Mir429, Itga8, Sobp, Tmc2, Sox2, Odf2, Arhgap12,
Gas1, Prps1, Nefm, Pxn, Wnt3, Cthrc1, Tjp2, Pax2, Dusp6, Syp, Cachd1, Myo6, Aldh1a1
